Organism: Drosophila melanogaster
Source: TFLink, small-scale evidence

Targets (2):
- Clk (Clock): electrophoretic mobility shift assay [REDfly]; PMID 20965965, 12546820
- cry (cryptochrome): electrophoretic mobility shift assay [REDfly]; PMID 20965965, 12546820

Transcription factor: vri (vrille)
